Set: PHF21A
Species: Homo sapiens
Database: Harmonizome dataset Pathway Commons Protein-Protein Interactions
Description: PHD finger protein 21A. The PHF21A gene encodes BHC80, a component of a BRAF35 (MIM 605535)/histone deacetylase (HDAC; see MIM 601241) complex (BHC) that mediates repression of neuron-specific genes through the cis-regulatory element known as repressor element-1 (RE1) or neural restrictive silencer (NRS) (Hakimi et al., 2002 [PubMed 12032298]).[supplied by OMIM, Nov 2010] (NCBI Entrez Gene Database, 51317)
Link: http://www.ncbi.nlm.nih.gov/gene/51317
Set type: interacting protein
Association: protein-protein associations from low-throughput or high-throughput protein-protein interaction data
Measurement: association by data aggregation

Genes (138):
- H2BC11 (H2B clustered histone 11)
- H2BC26 (H2B clustered histone 26)
- SIN3B (SIN3 transcription regulator family member B)
- EMSY (EMSY transcriptional repressor, BRCA2 interacting)
- SUMO2 (small ubiquitin like modifier 2)
- CSNK2B (casein kinase 2 beta)
- SAP30 (Sin3A associated protein 30)
- ACADM (acyl-CoA dehydrogenase medium chain)
- ZNF592 (zinc finger protein 592)
- TXNDC5 (thioredoxin domain containing 5)
- IKZF1 (IKAROS family zinc finger 1)
- MIER3 (MIER family member 3)
- H2BC15 (H2B clustered histone 15)
- H2AC4 (H2A clustered histone 4)
- ZNF516 (zinc finger protein 516)
- HMG20A (high mobility group 20A)
- HDIP1 (HDAC and MIER1 interacting protein 1)
- H2BC21 (H2B clustered histone 21)
- HDAC1 (histone deacetylase 1)
- SAP30L (SAP30 like)
- PWWP2A (PWWP domain containing 2A)
- RCOR3 (REST corepressor 3)
- H2BC9 (H2B clustered histone 9)
- H2BC1 (H2B clustered histone 1)
- HMG20B (high mobility group 20B)
- EHMT1 (euchromatic histone lysine methyltransferase 1)
- ACTL6A (actin like 6A)
- H2BC3 (H2B clustered histone 3)
- H2AC25 (H2A clustered histone 25)
- H4C6 (H4 clustered histone 6)
- CSNK2A1 (casein kinase 2 alpha 1)
- SAP130 (Sin3A associated protein 130)
- ZNF609 (zinc finger protein 609)
- NARS1 (asparaginyl-tRNA synthetase 1)
- RB1 (RB transcriptional corepressor 1)
- H2BC12 (H2B clustered histone 12)
- ELAVL1 (ELAV like RNA binding protein 1)
- TNRC18 (trinucleotide repeat containing 18)
- H3C2 (H3 clustered histone 2)
- H3C15 (H3 clustered histone 15)
- SINHCAF (SIN3-HDAC complex associated factor)
- WIZ (WIZ zinc finger)
- KPNA3 (karyopherin subunit alpha 3)
- ADH5 (alcohol dehydrogenase 5 (class III), chi polypeptide)
- H2AC14 (H2A clustered histone 14)
- LPXN (leupaxin)
- BRMS1L (BRMS1 like transcriptional repressor)
- H2AC21 (H2A clustered histone 21)
- MTA3 (metastasis associated 1 family member 3)
- SUDS3 (SIN3A corepressor complex component SDS3)
- RERE (arginine-glutamic acid dipeptide repeats)
- MTA1 (metastasis associated 1)
- CHD3 (chromodomain helicase DNA binding protein 3)
- KDM5A (lysine demethylase 5A)
- ING1 (inhibitor of growth family member 1)
- ZMYM3 (zinc finger MYM-type containing 3)
- GATAD1 (GATA zinc finger domain containing 1)
- H2AC6 (H2A clustered histone 6)
- KDM1A (lysine demethylase 1A)
- ARID4B (AT-rich interaction domain 4B)
- H2BC5 (H2B clustered histone 5)
- BCL11A (BCL11 transcription factor A)
- H2AC7 (H2A clustered histone 7)
- ESCO2 (establishment of sister chromatid cohesion N-acetyltransferase 2)
- IPO5 (importin 5)
- KPNA6 (karyopherin subunit alpha 6)
- ZBTB2 (zinc finger and BTB domain containing 2)
- RBBP4 (RB binding protein 4, chromatin remodeling factor)
- TBL1XR1 (TBL1X/Y related 1)
- CHD4 (chromodomain helicase DNA binding protein 4)
- ESD (esterase D)
- IKZF2 (IKAROS family zinc finger 2)
- ZNF827 (zinc finger protein 827)
- RBBP7 (RB binding protein 7, chromatin remodeling factor)
- PFDN5 (prefoldin subunit 5)
- DNAJA1 (DnaJ heat shock protein family (Hsp40) member A1)
- VBP1 (VHL binding protein 1)
- TRMT61A (tRNA methyltransferase 61A)
- WDR5 (WD repeat domain 5)
- ZMYM2 (zinc finger MYM-type containing 2)
- RREB1 (ras responsive element binding protein 1)
- H2AC1 (H2A clustered histone 1)
- ZNF521 (zinc finger protein 521)
- ZNF217 (zinc finger protein 217)
- GSE1 (Gse1 coiled-coil protein)
- H2BC7 (H2B clustered histone 7)
- ADNP (activity dependent neuroprotector homeobox)
- PFDN6 (prefoldin subunit 6)
- CDK2AP2 (cyclin dependent kinase 2 associated protein 2)
- BRMS1 (BRMS1 transcriptional repressor and anoikis regulator)
- SNRNP70 (small nuclear ribonucleoprotein U1 subunit 70)
- KPNA4 (karyopherin subunit alpha 4)
- PHF12 (PHD finger protein 12)
- EHMT2 (euchromatic histone lysine methyltransferase 2)
- GTF2I (general transcription factor IIi)
- TAF10 (TATA-box binding protein associated factor 10)
- MIDEAS (mitotic deacetylase associated SANT domain protein)
- RCOR1 (REST corepressor 1)
- SRRM2 (serine/arginine repetitive matrix 2)
- H2BC13 (H2B clustered histone 13)
- APPL1 (adaptor protein, phosphotyrosine interacting with PH domain and leucine zipper 1)
- BBX (BBX high mobility group box domain containing)
- HTR4 (5-hydroxytryptamine receptor 4)
- ARID4A (AT-rich interaction domain 4A)
- BCL11B (BCL11 transcription factor B)
- BEND3 (BEN domain containing 3)
- GATAD2B (GATA zinc finger domain containing 2B)
- MBD2 (methyl-CpG binding domain protein 2)
- H2AC13 (H2A clustered histone 13)
- ING2 (inhibitor of growth family member 2)
- H3-4 (H3.4 histone, cluster member)
- HDAC2 (histone deacetylase 2)
- GATAD2A (GATA zinc finger domain containing 2A)
- ZNF512B (zinc finger protein 512B)
- SIN3A (SIN3 transcription regulator family member A)
- MIER1 (MIER1 transcriptional regulator)
- CDYL (chromodomain Y like)
- CTBP1 (C-terminal binding protein 1)
- H2AC20 (H2A clustered histone 20)
- TRERF1 (transcriptional regulating factor 1)
- DNTTIP1 (deoxynucleotidyltransferase terminal interacting protein 1)
- H2AC19 (H2A clustered histone 19)
- RCOR2 (REST corepressor 2)
- ZMYND8 (zinc finger MYND-type containing 8)
- MBD3 (methyl-CpG binding domain protein 3)
- H2BC14 (H2B clustered histone 14)
- H2BC17 (H2B clustered histone 17)
- PFDN2 (prefoldin subunit 2)
- ZNF687 (zinc finger protein 687)
- H3-3A (H3.3 histone A)
- KPNA1 (karyopherin subunit alpha 1)
- CDK2AP1 (cyclin dependent kinase 2 associated protein 1)
- MIER2 (MIER family member 2)
- ARID5B (AT-rich interaction domain 5B)
- H2BC18 (H2B clustered histone 18)
- H2AC12 (H2A clustered histone 12)
- MTA2 (metastasis associated 1 family member 2)
- IDH2 (isocitrate dehydrogenase (NADP(+)) 2)
